FOXI2 (forkhead box I2)
Homo sapiens, ChEA3 tissue library, colon

Content: genes co-expressed with the factor in samples of this tissue

Co-expressed genes (300):
OR5AU1, RP11-112L18.1, MTND5P29, OR7E1P, OR2L2, OR56A3, SRMP1, MTCO2P7, MTND5P3, ANKRD66, OR1D3P, SMR3A, OR51D1, NEK4P1, RP3-393P12.1, OR2L8, FGFR3P5, OR10C1, RP11-15J23.1, MTND1P30, GPX6, STARP1, OR7E23P, GLUD1P9, RP11-212J19.1,
XXBAC-BPG16N22.5, OR6D1P, KIR3DL1, KPRP, MTND1P24, OR51F2, RP11-928F19.3, RNASE13, RCC2P7, CTC-327F10.1, OR2AT2P, AC011999.1, DCAF8L1, MAGEC3, KRT82, OR10J2P, CELA2B, MTCO3P4, RP11-56P9.8, RP11-404F10.6, RP11-87O11.1, OR2L5, KRT77, MTND4P14, FAM8A6P,
KCTD9P1, SPPL2C, MTND5P23, RP11-326I11.1, RP4-810F7.1, POM121L10P, OR8B3, CD207, RP11-332E19.1, RP11-147B8.4, DDX6P1, U82671.8, MTATP6P4, C20orf141, PRAMEF9, OR52E6, C10orf71, POM121L6P, RBPJP2, HLA-DRB8, RP11-356M17.1, AC091813.2, FXYD6P3, KRTAP29-1, OR52J1P,
CST9LP1, OR8B2, OR5B17, VN1R21P, RP11-769N21.2, TARDBPP1, RP13-228J13.8, USP17L6P, OR8U3, CLEC4F, B3GALNT2P1, AC139712.2, PRR30, SIRPAP1, CCKBR, MTCO2P23, FLT3, SCN4B, MTND2P24, CCDC185, ITIH6, RP11-728D14.6, OR7E129P, HLA-DQB2, OR2L6P,
RP1-3E10.2, GAPDHP53, NEFHP1, OR5M5P, USP17L15, NR2E1, SPRR2G, GDF2, OR51P1P, RPL32P1, OR7E110P, CICP11, OR8B1P, USP17L9P, OR2T7, CTD-2132H18.5, DNM1P31, FCGR2C, MTCO3P7, RP11-335L23.2, OR2T2, CD1E, IGHEP2, RP11-462H3.2, OR52N1,
RP11-22N12.2, OR7E136P, RP11-492M19.3, CNGA4, CTD-2355J17.2, OR4F8P, EGR2, AC011998.2, XXBAC-BPG118E17.10, OR11H5P, NUCLEOLINP2, MTCO2P18, MUC15, RP11-404O13.4, OR1S2, KRTAP4-2, FAM180B, OR12D1, AC009299.4, RP11-740C1.2, FCER1A, RP11-1109M24.13, RCVRN, SIGLEC30P, CYP2F1,
CYP11A1, ZNF366, TCP10L3, LY9, ACTR3BP3, CIITA, QRSL1P3, FKBP4P2, MTCO3P17, PRAMEF18, EIF4E1B, CTB-52I2.3, ENPP7P5, ANKRD34C, C17orf107, SSX5, NR4A3, GPR183, RP11-253I19.4, LINGO4, RP11-321E2.2, HLA-DOA, MTCO3P18, OR52B6, C10orf53,
MTND1P36, MTCO3P9, AC103563.3, OR5AS1, RP11-74M13.6, CCL22, TRBVB, MTCO1P1, ADGRE4P, RP11-989E6.11, HNRNPDP1, GLYCAM1, POM121L2, RP11-460E7.8, HLA-DQB1, MTCO3P31, RP11-12A20.7, OR7E160P, CD101, HLA-DRB7, RPL30P6, MTND4P10, MTRNR2L11, RP11-359P18.6, NR4A2,
RP11-140K17.2, RPEP6, DRAXINP1, HLA-DPA1, HLA-DPB1, MTATP6P22, OR2W1, OR5B2, ST18, CYP2A7P1, BP-2168N6.1, MTND5P27, KLHL6, CTSLP4, RP3-389A20.2, HLA-DMA, HLA-DRB9, LYPLA2P3, RP11-153M7.1, MRPL37P1, RP11-361A21.3, SALL4P6, IGHV3-29, OR7E83P, OR6C68,
RP11-323A7.1, HLA-DRA, RP11-136H13.2, RP5-905H7.7, ELMO1, FGD2, OR4A14P, OR4A41P, RPS23P8, GARS1P1, MUC7, TMCC1P1, RP11-444K7.8, YRDCP1, ARL4C, TTYH2, CYSLTR2, OR7E94P, CXCR4, TTLL9, E2F6P4, AC008565.1, CLEC10A, IGKV2D-14, GALNT9,
PIK3R6, AC018717.2, HIRAP1, MTND5P35, DNM1P34, SLAMF8, LRRC18, AC073135.4, TVP23A, HLA-DMB, CCL4L2, RP11-447H19.3, OR2W5, GABRP, RP11-254B13.4, OPN1MW3, DOCK10, MTRNR2L3, RPL12P40, RP11-76N22.1, LDLRAD4, PHACTR1, CD83, ST8SIA3, MTND5P7,
OR7C2, FAT2, AP000641.1, OR10J9P, OR14I1, RP11-554D14.1, DIPK1C, MC2R, TAF9BP1, RP11-823P9.3, DCDC1, SHLD2P2, ZNF319, OR8G3, TMEM273, YES1P1, TASL, IL18BP, ADGRG4, OR6N1, RP11-191H23.1, PLSCR2, MTATP6P15, PLA2G7, MTND4LP14
